Glioma (part 2 of 2)
Homo sapiens, miEAA, KEGG mature

microRNAs, continued:
hsa-miR-4728-5p, hsa-miR-4729, hsa-miR-4731-3p, hsa-miR-4731-5p, hsa-miR-4732-3p, hsa-miR-4732-5p, hsa-miR-4733-3p, hsa-miR-4733-5p, hsa-miR-4734, hsa-miR-4735-3p, hsa-miR-4736, hsa-miR-4741, hsa-miR-4742-3p, hsa-miR-4742-5p, hsa-miR-4746-3p, hsa-miR-4746-5p, hsa-miR-4747-5p, hsa-miR-4748, hsa-miR-4749-5p, hsa-miR-4750-3p, hsa-miR-4753-3p, hsa-miR-4753-5p, hsa-miR-4755-3p, hsa-miR-4755-5p, hsa-miR-4756-3p,
hsa-miR-4757-3p, hsa-miR-4758-3p, hsa-miR-4760-3p, hsa-miR-4761-3p, hsa-miR-4761-5p, hsa-miR-4763-3p, hsa-miR-4768-3p, hsa-miR-4768-5p, hsa-miR-4769-5p, hsa-miR-4770, hsa-miR-4772-3p, hsa-miR-4773, hsa-miR-4774-5p, hsa-miR-4776-3p, hsa-miR-4777-5p, hsa-miR-4778-3p, hsa-miR-4778-5p, hsa-miR-4779, hsa-miR-4781-3p, hsa-miR-4782-5p, hsa-miR-4783-5p, hsa-miR-4784, hsa-miR-4786-5p, hsa-miR-4789-3p, hsa-miR-4789-5p,
hsa-miR-4790-3p, hsa-miR-4791, hsa-miR-4793-3p, hsa-miR-4793-5p, hsa-miR-4795-5p, hsa-miR-4796-3p, hsa-miR-4797-5p, hsa-miR-4799-3p, hsa-miR-4799-5p, hsa-miR-4800-5p, hsa-miR-4801, hsa-miR-4802-3p, hsa-miR-4803, hsa-miR-4804-3p, hsa-miR-483-3p, hsa-miR-483-5p, hsa-miR-484, hsa-miR-485-5p, hsa-miR-486-3p, hsa-miR-486-5p, hsa-miR-487a-3p, hsa-miR-487b-3p, hsa-miR-488-3p, hsa-miR-488-5p, hsa-miR-490-3p,
hsa-miR-490-5p, hsa-miR-491-3p, hsa-miR-491-5p, hsa-miR-492, hsa-miR-493-3p, hsa-miR-493-5p, hsa-miR-494-3p, hsa-miR-494-5p, hsa-miR-495-3p, hsa-miR-495-5p, hsa-miR-496, hsa-miR-497-5p, hsa-miR-498-5p, hsa-miR-4999-5p, hsa-miR-499a-3p, hsa-miR-499a-5p, hsa-miR-499b-3p, hsa-miR-5000-3p, hsa-miR-5000-5p, hsa-miR-5001-3p, hsa-miR-5003-5p, hsa-miR-5006-3p, hsa-miR-5006-5p, hsa-miR-5007-5p, hsa-miR-5008-5p,
hsa-miR-5009-3p, hsa-miR-500a-3p, hsa-miR-500b-3p, hsa-miR-501-3p, hsa-miR-5010-3p, hsa-miR-5010-5p, hsa-miR-5011-5p, hsa-miR-502-3p, hsa-miR-502-5p, hsa-miR-503-5p, hsa-miR-504-3p, hsa-miR-504-5p, hsa-miR-505-3p, hsa-miR-505-5p, hsa-miR-506-3p, hsa-miR-506-5p, hsa-miR-507, hsa-miR-508-5p, hsa-miR-5087, hsa-miR-5088-3p, hsa-miR-5089-3p, hsa-miR-5089-5p, hsa-miR-509-3-5p, hsa-miR-509-5p, hsa-miR-5090,
hsa-miR-5091, hsa-miR-5093, hsa-miR-510-5p, hsa-miR-511-3p, hsa-miR-512-5p, hsa-miR-513a-3p, hsa-miR-513a-5p, hsa-miR-513b-3p, hsa-miR-513b-5p, hsa-miR-513c-3p, hsa-miR-514a-3p, hsa-miR-514a-5p, hsa-miR-514b-3p, hsa-miR-515-3p, hsa-miR-516b-5p, hsa-miR-5187-5p, hsa-miR-5189-5p, hsa-miR-518c-3p, hsa-miR-518c-5p, hsa-miR-518d-5p, hsa-miR-518e-5p, hsa-miR-518f-5p, hsa-miR-5190, hsa-miR-5192, hsa-miR-5193,
hsa-miR-5194, hsa-miR-5195-3p, hsa-miR-5196-3p, hsa-miR-5196-5p, hsa-miR-5197-3p, hsa-miR-5197-5p, hsa-miR-519a-3p, hsa-miR-519a-5p, hsa-miR-519b-3p, hsa-miR-519b-5p, hsa-miR-519c-3p, hsa-miR-519c-5p, hsa-miR-519d-3p, hsa-miR-519e-3p, hsa-miR-520a-3p, hsa-miR-520a-5p, hsa-miR-520b-3p, hsa-miR-520c-3p, hsa-miR-520c-5p, hsa-miR-520d-3p, hsa-miR-520d-5p, hsa-miR-520e-3p, hsa-miR-520f-3p, hsa-miR-520f-5p, hsa-miR-520g-3p,
hsa-miR-520g-5p, hsa-miR-520h, hsa-miR-522-3p, hsa-miR-522-5p, hsa-miR-523-5p, hsa-miR-524-5p, hsa-miR-525-5p, hsa-miR-526a-5p, hsa-miR-526b-3p, hsa-miR-526b-5p, hsa-miR-532-3p, hsa-miR-539-5p, hsa-miR-541-3p, hsa-miR-541-5p, hsa-miR-542-3p, hsa-miR-542-5p, hsa-miR-543, hsa-miR-544a, hsa-miR-544b, hsa-miR-545-3p, hsa-miR-548a-3p, hsa-miR-548a-5p, hsa-miR-548ab, hsa-miR-548ac, hsa-miR-548ad-5p,
hsa-miR-548ae-3p, hsa-miR-548ae-5p, hsa-miR-548ag, hsa-miR-548ah-3p, hsa-miR-548ah-5p, hsa-miR-548ai, hsa-miR-548aj-3p, hsa-miR-548aj-5p, hsa-miR-548ak, hsa-miR-548am-3p, hsa-miR-548am-5p, hsa-miR-548an, hsa-miR-548ap-5p, hsa-miR-548aq-3p, hsa-miR-548aq-5p, hsa-miR-548ar-3p, hsa-miR-548ar-5p, hsa-miR-548as-3p, hsa-miR-548as-5p, hsa-miR-548at-5p, hsa-miR-548au-3p, hsa-miR-548au-5p, hsa-miR-548av-3p, hsa-miR-548av-5p, hsa-miR-548aw,
hsa-miR-548ay-5p, hsa-miR-548az-3p, hsa-miR-548az-5p, hsa-miR-548b-3p, hsa-miR-548b-5p, hsa-miR-548ba, hsa-miR-548bb-3p, hsa-miR-548bb-5p, hsa-miR-548c-3p, hsa-miR-548c-5p, hsa-miR-548d-3p, hsa-miR-548d-5p, hsa-miR-548e-3p, hsa-miR-548e-5p, hsa-miR-548f-3p, hsa-miR-548f-5p, hsa-miR-548g-3p, hsa-miR-548g-5p, hsa-miR-548h-3p, hsa-miR-548h-5p, hsa-miR-548i, hsa-miR-548j-3p, hsa-miR-548j-5p, hsa-miR-548k, hsa-miR-548l,
hsa-miR-548m, hsa-miR-548n, hsa-miR-548o-5p, hsa-miR-548q, hsa-miR-548s, hsa-miR-548t-5p, hsa-miR-548u, hsa-miR-548v, hsa-miR-548w, hsa-miR-548x-3p, hsa-miR-548x-5p, hsa-miR-548y, hsa-miR-548z, hsa-miR-550a-3p, hsa-miR-550b-2-5p, hsa-miR-551b-5p, hsa-miR-552-3p, hsa-miR-552-5p, hsa-miR-556-5p, hsa-miR-557, hsa-miR-5571-5p, hsa-miR-5572, hsa-miR-5579-3p, hsa-miR-558, hsa-miR-5580-3p,
hsa-miR-5581-5p, hsa-miR-5582-3p, hsa-miR-5582-5p, hsa-miR-5583-3p, hsa-miR-5584-5p, hsa-miR-5585-3p, hsa-miR-5586-3p, hsa-miR-5587-3p, hsa-miR-5587-5p, hsa-miR-5588-5p, hsa-miR-5589-3p, hsa-miR-5589-5p, hsa-miR-559, hsa-miR-5590-3p, hsa-miR-5590-5p, hsa-miR-5591-3p, hsa-miR-5591-5p, hsa-miR-561-3p, hsa-miR-561-5p, hsa-miR-562, hsa-miR-563, hsa-miR-564, hsa-miR-567, hsa-miR-5680, hsa-miR-5681a,
hsa-miR-5681b, hsa-miR-5682, hsa-miR-5683, hsa-miR-5685, hsa-miR-569, hsa-miR-5691, hsa-miR-5692a, hsa-miR-5692b, hsa-miR-5692c, hsa-miR-5693, hsa-miR-5696, hsa-miR-5697, hsa-miR-5698, hsa-miR-5699-5p, hsa-miR-570-3p, hsa-miR-570-5p, hsa-miR-5700, hsa-miR-5701, hsa-miR-5702, hsa-miR-5703, hsa-miR-5706, hsa-miR-571, hsa-miR-572, hsa-miR-573, hsa-miR-5739,
hsa-miR-574-3p, hsa-miR-574-5p, hsa-miR-575, hsa-miR-576-3p, hsa-miR-576-5p, hsa-miR-577, hsa-miR-578, hsa-miR-5787, hsa-miR-579-3p, hsa-miR-581, hsa-miR-582-5p, hsa-miR-583, hsa-miR-584-5p, hsa-miR-585-3p, hsa-miR-585-5p, hsa-miR-586, hsa-miR-588, hsa-miR-589-3p, hsa-miR-590-3p, hsa-miR-590-5p, hsa-miR-592, hsa-miR-593-3p, hsa-miR-593-5p, hsa-miR-595, hsa-miR-597-5p,
hsa-miR-598-3p, hsa-miR-603, hsa-miR-605-5p, hsa-miR-607, hsa-miR-6072, hsa-miR-6073, hsa-miR-6074, hsa-miR-6077, hsa-miR-6079, hsa-miR-608, hsa-miR-6081, hsa-miR-6084, hsa-miR-6085, hsa-miR-6086, hsa-miR-6088, hsa-miR-6089, hsa-miR-6090, hsa-miR-610, hsa-miR-612, hsa-miR-6124, hsa-miR-6126, hsa-miR-6127, hsa-miR-6129, hsa-miR-613, hsa-miR-6130,
hsa-miR-6132, hsa-miR-6133, hsa-miR-6134, hsa-miR-615-3p, hsa-miR-615-5p, hsa-miR-616-3p, hsa-miR-616-5p, hsa-miR-6165, hsa-miR-619-3p, hsa-miR-619-5p, hsa-miR-620, hsa-miR-621, hsa-miR-622, hsa-miR-623, hsa-miR-624-5p, hsa-miR-625-3p, hsa-miR-625-5p, hsa-miR-627-3p, hsa-miR-628-5p, hsa-miR-629-3p, hsa-miR-630, hsa-miR-634, hsa-miR-635, hsa-miR-637, hsa-miR-638,
hsa-miR-639, hsa-miR-640, hsa-miR-641, hsa-miR-642a-3p, hsa-miR-642a-5p, hsa-miR-642b-3p, hsa-miR-642b-5p, hsa-miR-644a, hsa-miR-645, hsa-miR-646, hsa-miR-647, hsa-miR-648, hsa-miR-6499-3p, hsa-miR-650, hsa-miR-6500-3p, hsa-miR-6500-5p, hsa-miR-6501-3p, hsa-miR-6501-5p, hsa-miR-6502-3p, hsa-miR-6503-3p, hsa-miR-6503-5p, hsa-miR-6505-5p, hsa-miR-6506-5p, hsa-miR-6507-5p, hsa-miR-6508-3p,
hsa-miR-6508-5p, hsa-miR-6509-3p, hsa-miR-651-3p, hsa-miR-6511a-5p, hsa-miR-6512-3p, hsa-miR-6512-5p, hsa-miR-6513-5p, hsa-miR-6514-3p, hsa-miR-6515-3p, hsa-miR-6516-3p, hsa-miR-6516-5p, hsa-miR-652-5p, hsa-miR-653-3p, hsa-miR-653-5p, hsa-miR-654-3p, hsa-miR-654-5p, hsa-miR-655-3p, hsa-miR-655-5p, hsa-miR-656-3p, hsa-miR-657, hsa-miR-658, hsa-miR-659-5p, hsa-miR-660-3p, hsa-miR-660-5p, hsa-miR-661,
hsa-miR-663a, hsa-miR-664a-3p, hsa-miR-664b-3p, hsa-miR-665, hsa-miR-668-3p, hsa-miR-670-3p, hsa-miR-671-5p, hsa-miR-6715a-3p, hsa-miR-6715b-5p, hsa-miR-6716-3p, hsa-miR-6716-5p, hsa-miR-6717-5p, hsa-miR-6719-3p, hsa-miR-6720-5p, hsa-miR-6721-5p, hsa-miR-6722-3p, hsa-miR-6726-3p, hsa-miR-6726-5p, hsa-miR-6727-3p, hsa-miR-6727-5p, hsa-miR-6728-3p, hsa-miR-6728-5p, hsa-miR-6729-5p, hsa-miR-6730-5p, hsa-miR-6731-5p,
hsa-miR-6732-3p, hsa-miR-6732-5p, hsa-miR-6733-5p, hsa-miR-6734-3p, hsa-miR-6734-5p, hsa-miR-6735-3p, hsa-miR-6735-5p, hsa-miR-6736-3p, hsa-miR-6737-5p, hsa-miR-6738-3p, hsa-miR-6738-5p, hsa-miR-6739-3p, hsa-miR-6739-5p, hsa-miR-6740-5p, hsa-miR-6741-3p, hsa-miR-6742-3p, hsa-miR-6743-5p, hsa-miR-6745, hsa-miR-6746-5p, hsa-miR-6747-3p, hsa-miR-6747-5p, hsa-miR-6748-3p, hsa-miR-6749-3p, hsa-miR-6749-5p, hsa-miR-675-3p,
hsa-miR-675-5p, hsa-miR-6751-5p, hsa-miR-6752-3p, hsa-miR-6752-5p, hsa-miR-6753-3p, hsa-miR-6753-5p, hsa-miR-6754-3p, hsa-miR-6754-5p, hsa-miR-6756-3p, hsa-miR-6756-5p, hsa-miR-6757-3p, hsa-miR-6757-5p, hsa-miR-6758-3p, hsa-miR-6758-5p, hsa-miR-6759-5p, hsa-miR-676-5p, hsa-miR-6760-3p, hsa-miR-6760-5p, hsa-miR-6761-5p, hsa-miR-6762-3p, hsa-miR-6763-5p, hsa-miR-6764-3p, hsa-miR-6765-3p, hsa-miR-6765-5p, hsa-miR-6766-5p,
hsa-miR-6768-3p, hsa-miR-6768-5p, hsa-miR-6769b-3p, hsa-miR-6770-3p, hsa-miR-6770-5p, hsa-miR-6771-3p, hsa-miR-6771-5p, hsa-miR-6773-3p, hsa-miR-6774-5p, hsa-miR-6775-5p, hsa-miR-6777-3p, hsa-miR-6777-5p, hsa-miR-6778-3p, hsa-miR-6778-5p, hsa-miR-6779-5p, hsa-miR-6780a-3p, hsa-miR-6780a-5p, hsa-miR-6780b-5p, hsa-miR-6781-3p, hsa-miR-6782-3p, hsa-miR-6783-3p, hsa-miR-6783-5p, hsa-miR-6785-5p, hsa-miR-6786-3p, hsa-miR-6786-5p,
hsa-miR-6787-3p, hsa-miR-6787-5p, hsa-miR-6788-5p, hsa-miR-6789-3p, hsa-miR-6789-5p, hsa-miR-6790-3p, hsa-miR-6790-5p, hsa-miR-6791-3p, hsa-miR-6791-5p, hsa-miR-6792-3p, hsa-miR-6792-5p, hsa-miR-6794-3p, hsa-miR-6794-5p, hsa-miR-6795-5p, hsa-miR-6796-5p, hsa-miR-6797-5p, hsa-miR-6798-5p, hsa-miR-6799-5p, hsa-miR-6801-5p, hsa-miR-6802-5p, hsa-miR-6803-3p, hsa-miR-6803-5p, hsa-miR-6804-3p, hsa-miR-6804-5p, hsa-miR-6805-3p,
hsa-miR-6805-5p, hsa-miR-6807-3p, hsa-miR-6807-5p, hsa-miR-6808-3p, hsa-miR-6808-5p, hsa-miR-6809-3p, hsa-miR-6810-5p, hsa-miR-6811-3p, hsa-miR-6812-5p, hsa-miR-6813-5p, hsa-miR-6814-5p, hsa-miR-6815-5p, hsa-miR-6816-5p, hsa-miR-6817-3p, hsa-miR-6818-5p, hsa-miR-6819-3p, hsa-miR-6819-5p, hsa-miR-6821-3p, hsa-miR-6821-5p, hsa-miR-6824-3p, hsa-miR-6825-5p, hsa-miR-6826-5p, hsa-miR-6827-5p, hsa-miR-6828-3p, hsa-miR-6828-5p,
hsa-miR-6829-3p, hsa-miR-6829-5p, hsa-miR-6830-5p, hsa-miR-6831-5p, hsa-miR-6832-3p, hsa-miR-6832-5p, hsa-miR-6833-3p, hsa-miR-6833-5p, hsa-miR-6834-5p, hsa-miR-6835-3p, hsa-miR-6835-5p, hsa-miR-6836-3p, hsa-miR-6836-5p, hsa-miR-6837-5p, hsa-miR-6838-5p, hsa-miR-6839-5p, hsa-miR-6840-3p, hsa-miR-6841-3p, hsa-miR-6841-5p, hsa-miR-6842-3p, hsa-miR-6842-5p, hsa-miR-6843-3p, hsa-miR-6845-3p, hsa-miR-6846-3p, hsa-miR-6846-5p,
hsa-miR-6847-3p, hsa-miR-6847-5p, hsa-miR-6848-3p, hsa-miR-6848-5p, hsa-miR-6849-3p, hsa-miR-6851-5p, hsa-miR-6852-3p, hsa-miR-6852-5p, hsa-miR-6853-5p, hsa-miR-6854-5p, hsa-miR-6855-5p, hsa-miR-6856-5p, hsa-miR-6857-5p, hsa-miR-6858-3p, hsa-miR-6858-5p, hsa-miR-6859-3p, hsa-miR-6859-5p, hsa-miR-6860, hsa-miR-6861-3p, hsa-miR-6862-5p, hsa-miR-6864-3p, hsa-miR-6864-5p, hsa-miR-6865-3p, hsa-miR-6865-5p, hsa-miR-6866-3p,
hsa-miR-6866-5p, hsa-miR-6867-3p, hsa-miR-6867-5p, hsa-miR-6868-3p, hsa-miR-6868-5p, hsa-miR-6869-5p, hsa-miR-6870-5p, hsa-miR-6871-3p, hsa-miR-6871-5p, hsa-miR-6873-3p, hsa-miR-6873-5p, hsa-miR-6874-5p, hsa-miR-6875-3p, hsa-miR-6875-5p, hsa-miR-6876-5p, hsa-miR-6877-3p, hsa-miR-6878-3p, hsa-miR-6879-3p, hsa-miR-6879-5p, hsa-miR-6880-5p, hsa-miR-6881-3p, hsa-miR-6882-3p, hsa-miR-6882-5p, hsa-miR-6883-3p, hsa-miR-6883-5p,
hsa-miR-6884-3p, hsa-miR-6884-5p, hsa-miR-6885-3p, hsa-miR-6885-5p, hsa-miR-6886-3p, hsa-miR-6887-3p, hsa-miR-6887-5p, hsa-miR-6888-5p, hsa-miR-6889-3p, hsa-miR-6890-3p, hsa-miR-6890-5p, hsa-miR-6891-3p, hsa-miR-6891-5p, hsa-miR-6893-3p, hsa-miR-6893-5p, hsa-miR-6894-5p, hsa-miR-6895-5p, hsa-miR-7-1-3p, hsa-miR-7-5p, hsa-miR-708-3p, hsa-miR-708-5p, hsa-miR-7106-5p, hsa-miR-7107-3p, hsa-miR-7107-5p, hsa-miR-7109-3p,
hsa-miR-7109-5p, hsa-miR-711, hsa-miR-7110-3p, hsa-miR-7110-5p, hsa-miR-7111-3p, hsa-miR-7111-5p, hsa-miR-7112-3p, hsa-miR-7113-3p, hsa-miR-7113-5p, hsa-miR-7114-5p, hsa-miR-7150, hsa-miR-7151-3p, hsa-miR-7151-5p, hsa-miR-7152-5p, hsa-miR-7154-3p, hsa-miR-7155-3p, hsa-miR-7155-5p, hsa-miR-7156-5p, hsa-miR-7157-5p, hsa-miR-7158-3p, hsa-miR-7159-5p, hsa-miR-7160-5p, hsa-miR-7161-3p, hsa-miR-7161-5p, hsa-miR-7162-3p,
hsa-miR-718, hsa-miR-744-3p, hsa-miR-744-5p, hsa-miR-758-3p, hsa-miR-758-5p, hsa-miR-760, hsa-miR-761, hsa-miR-764, hsa-miR-765, hsa-miR-766-3p, hsa-miR-766-5p, hsa-miR-767-3p, hsa-miR-767-5p, hsa-miR-769-3p, hsa-miR-769-5p, hsa-miR-7703, hsa-miR-7704, hsa-miR-7706, hsa-miR-7843-3p, hsa-miR-7843-5p, hsa-miR-7845-5p, hsa-miR-7847-3p, hsa-miR-7849-3p, hsa-miR-7850-5p, hsa-miR-7851-3p,
hsa-miR-7853-5p, hsa-miR-7854-3p, hsa-miR-7855-5p, hsa-miR-7856-5p, hsa-miR-7973, hsa-miR-7974, hsa-miR-7977, hsa-miR-7978, hsa-miR-8053, hsa-miR-8054, hsa-miR-8055, hsa-miR-8060, hsa-miR-8063, hsa-miR-8064, hsa-miR-8065, hsa-miR-8066, hsa-miR-8067, hsa-miR-8068, hsa-miR-8069, hsa-miR-8071, hsa-miR-8073, hsa-miR-8075, hsa-miR-8077, hsa-miR-8078, hsa-miR-8080,
hsa-miR-8082, hsa-miR-8084, hsa-miR-8085, hsa-miR-8485, hsa-miR-873-3p, hsa-miR-873-5p, hsa-miR-874-3p, hsa-miR-875-3p, hsa-miR-875-5p, hsa-miR-876-3p, hsa-miR-876-5p, hsa-miR-877-3p, hsa-miR-877-5p, hsa-miR-885-3p, hsa-miR-885-5p, hsa-miR-887-5p, hsa-miR-888-5p, hsa-miR-889-3p, hsa-miR-889-5p, hsa-miR-890, hsa-miR-891a-3p, hsa-miR-891b, hsa-miR-892a, hsa-miR-892b, hsa-miR-892c-5p,
hsa-miR-9-3p, hsa-miR-9-5p, hsa-miR-920, hsa-miR-922, hsa-miR-924, hsa-miR-92a-1-5p, hsa-miR-92a-2-5p, hsa-miR-92a-3p, hsa-miR-92b-3p, hsa-miR-92b-5p, hsa-miR-93-3p, hsa-miR-93-5p, hsa-miR-935, hsa-miR-936, hsa-miR-937-5p, hsa-miR-938, hsa-miR-939-3p, hsa-miR-939-5p, hsa-miR-940, hsa-miR-942-5p, hsa-miR-943, hsa-miR-944, hsa-miR-95-3p, hsa-miR-95-5p, hsa-miR-9500,
hsa-miR-96-3p, hsa-miR-96-5p, hsa-miR-98-3p, hsa-miR-98-5p, hsa-miR-99a-5p, hsa-miR-99b-5p
